microRNA set: Ercc2
Species: Mus musculus
Database: miEAA, NPInter mature

microRNAs (5):
- mmu-miR-17-3p
- mmu-miR-1961
- mmu-miR-20b-3p
- mmu-miR-709
- mmu-miR-98-5p
